Organism: Nakaseomyces glabratus CBS 138
Source: Gene Ontology annotations
Aspect: biological process
Evidence codes: IEA electronic annotation

Genes annotated directly (3):
- CAGL0I00484g: acts upstream of or within, IEA
- CAGL0H10120g: acts upstream of or within, IEA
- CAGL0M04565g: acts upstream of or within, IEA

GO term: mating projection tip cell wall disassembly
Any fungal-type cell wall disassembly that is involved in conjugation with cellular fusion, where the cell wall is locally disassembled to enable conjugation with cellular fusion.
Identifier: GO:1904541
Synonyms: fungal-type cell wall disassembly involved in conjugation with cellular fusion
Parent terms: is a fungal-type cell wall disassembly; part of conjugation with cellular fusion
